Organism: Dictyostelium discoideum
Source: Gene Ontology annotations
Aspect: biological process
Evidence codes: IBA biological aspect of ancestor

Genes annotated directly (1):
- DDB_G0286199 (hypothetical protein): involved in, IBA

GO term: transcription initiation at mitochondrial promoter
A transcription initiation process that takes place at a promoter on the mitochondrial chromosome.
Identifier: GO:0006391
Synonyms: transcription initiation from mitochondrial promoter
Parent terms: is a mitochondrial RNA metabolic process; is a DNA-templated transcription initiation; part of mitochondrial transcription
